Structure: ABalppppppa
Species: Caenorhabditis elegans
Database: WormBase anatomy annotations
Description: embryonic cell
Identifier: WBbt:0006166
Parent terms: is a embryonic cell

Genes expressed here (3):
- egl-18 (Putative transcription factor egl-18): WBPaper00004833
- elt-6 (Transcription factor elt-6): WBPaper00004833
- hcp-3 (Histone H3-like centromeric protein hcp-3): uncertain, WBPaper00005281

Genes expressed here: enriched, WBPaper00061340 (299):
T22F7.3, Y37H2A.1, ncam-1, F22E5.20, gcna-1, F28H1.1, T24B8.3, snrp-40.1, tmem-189, ZC84.7, prp-31, Y59C2A.3, fbxc-25, rsa-1, osm-5, C27A7.5, frm-2, Y17G9B.2, Y51H7C.15, col-42, T02C1.2, zyg-1, tcl-2, lelo-3, osm-6,
igcm-1, epg-7, erh-2, let-765, Y40B10A.9, unc-2, tmem-17, Y53F4B.20, C28G1.2, lntl-1, F53H2.3, sptf-1, T27F6.10, sms-1, pif-1, fbxa-103, R07E5.17, srg-51, fbxb-19, C06E7.4, C04A11.2, fbxb-107, ethe-1, W10D9.1, grd-10,
fbxc-53, F59F5.5, his-24, trx-1, rbpl-1, che-13, dct-1, F42G2.2, fbxb-18, ced-3, mom-4, tag-4, R05D3.8, nphp-4, C40A11.2, M03B6.4, rsa-2, C45G7.4, fbxb-100, nlp-60, ifta-1, F48E3.6, C06E1.1, del-2, air-2,
hil-6, syd-9, H04M03.3, mks-6, smrd-1, bbs-9, C36B1.14, rab-28, Y22D7AL.4, talp-3, spe-29, T02E9.5, hil-3, mapk-15, K02B12.2, W05F2.7, fbxb-70, Y50C1A.2, ccep-135, tam-1, srx-65, nhr-234, math-34, ulp-2, enee-1,
jbts-14, kvs-2, fzy-1, hlh-10, citk-1, K04F10.2, rga-4, rsp-1, snr-4, F22E5.7, ltah-1.2, C18D11.7, kgb-2, cdk-1, Y39E4B.11, ztf-28, ife-1, daf-19, vab-2, C40A11.6, C08F1.10, smc-3, Y56A3A.30, del-3, hcp-6,
snr-1, fbxb-65, hmg-1.2, smu-1, F59B10.2, sgo-1, daf-10, unc-84, ceh-37, C02B10.3, C17E4.2, nosr-1, tctn-1, F07C6.4, mcm-4, ZC21.10, gphr-2, lact-4, maph-9, cha-1, F48E3.9, Y57G11C.20, H06I04.5, hlh-3, unc-75,
ztf-11, nud-1, anoh-2, F36H9.7, grd-3, ifta-2, hmg-11, sna-2, mob-3, B0294.1, vab-8, mdss-1, F52B5.7, K04B12.2, nphp-1, sea-2, R01H2.8, fbxb-106, F49H12.7, pqn-48, dyf-2, ify-1, bbs-4, kbp-2, mix-1,
Y45G5AM.7, siah-1, ZK682.7, fbxb-45, fmil-1, F32E10.5, C17E4.1, lipl-8, sur-6, H14E04.2, hsp-1, cank-26, mig-39, hil-2, ccep-97, knl-2, Y75B8A.18, ift-81, hpl-2, cec-5, amx-1, fbxb-8, npp-16, chd-3, dyf-17,
dyf-5, mksr-2, dyf-7, tmem-231, ceh-36, fkh-8, sas-7, ccep-290, osm-12, lron-11, tag-52, lem-3, EEED8.15, dro-1, dyf-1, brd-1, fbxb-67, fbxc-15, M01D1.12, che-1, rpn-11, Y94H6A.3, C02F12.5, Y57A10B.6, Y47H9C.8,
igcm-4, pcmd-1, citk-2, nop-1, swsn-2.2, pqn-80, fbxb-26, C17E4.19, tbb-4, aqp-6, K09E9.3, clec-86, C06E2.1, swsn-6, sap-49, ceh-44, Y67D8C.9, C08F8.6, famh-161, K07C11.10, taf-5, cdh-12, scd-1, C17H11.2, T10E9.5,
cyk-4, arp-6, hasp-1, top-2, hsr-9, fbxb-69, mis-12, flh-3, fbxb-78, C03C10.5, C55B7.11, F53F10.8, dhs-13, capg-2, sto-1, dnj-25, let-418, unc-119, C24H12.1, ceh-62, cec-4, swsn-9, let-504, ceh-90, met-1,
C13B9.2, W04A8.1, egl-46, T05A7.6, snr-3, cks-1, cav-1, C03C10.2, W04A8.3, swsn-4, C42D4.18, F34H10.4, homt-1, cutl-20, nse-4, C40A11.4, fbxc-20, che-10, F33E2.5, mes-4, W03F9.2, sdz-5, div-1, rbm-39
